autosomal recessive nonsyndromic deafness 113
Homo sapiens, Alliance of Genome Resources disease annotations

An autosomal recessive nonsyndromic deafness characterized by postlingual progressive hearing impairment that has material basis in homozygous or compound heterozygous mutation in the CEACAM16 gene on chromosome 19q13.

Identifier: DOID:0111636
Synonyms: autosomal recessive deafness 113; DFNB113; Hhearing loss, autosomal recessive 113
Parent terms: is a autosomal recessive nonsyndromic deafness
Evidence codes: IAGP association of genotype and phenotype

Associated genes (1):
- CEACAM16 (CEA cell adhesion molecule 16, tectorial membrane component): implicated, IAGP
